# severe combined immunodeficiency due to LCK deficiency

Organism: Homo sapiens
Source: GenCC gene-disease validity submissions

Genes (1):
- LCK (LCK proto-oncogene, Src family tyrosine kinase): limited (autosomal recessive, Ambry Genetics); definitive (autosomal recessive, ClinGen) PMID:1579166 PMID:2416464; strong (autosomal recessive, Labcorp Genetics (formerly Invitae)) PMID:1579166 PMID:9664084; supportive (autosomal recessive, Orphanet); 1 more

Identifier: MONDO:0014334
